Gene set: TMBIM4
Species: Homo sapiens
Database: Harmonizome dataset Pathway Commons Protein-Protein Interactions
Description: transmembrane BAX inhibitor motif containing 4.  (NCBI Entrez Gene Database, 51643)
Link: http://www.ncbi.nlm.nih.gov/gene/51643
Set type: interacting protein
Association: protein-protein associations from low-throughput or high-throughput protein-protein interaction data
Measurement: association by data aggregation

Genes (33):
- PRMT1 (protein arginine methyltransferase 1)
- OTUD4 (OTU deubiquitinase 4)
- SMIM11 (small integral membrane protein 11)
- TXN (thioredoxin)
- EMC1 (ER membrane protein complex subunit 1)
- PRPSAP1 (phosphoribosyl pyrophosphate synthetase associated protein 1)
- HACD3 (3-hydroxyacyl-CoA dehydratase 3)
- PEBP1 (phosphatidylethanolamine binding protein 1)
- DFFA (DNA fragmentation factor subunit alpha)
- CCDC47 (coiled-coil domain containing 47)
- MYCBP (MYC binding protein)
- RPN2 (ribophorin II)
- RPL22 (ribosomal protein L22)
- COX5A (cytochrome c oxidase subunit 5A)
- MFN1 (mitofusin 1)
- RANGAP1 (Ran GTPase activating protein 1)
- PSMB5 (proteasome 20S subunit beta 5)
- TMCO1 (transmembrane and coiled-coil domains 1)
- SLC27A4 (solute carrier family 27 member 4)
- CMTM6 (CKLF like MARVEL transmembrane domain containing 6)
- SUN2 (Sad1 and UNC84 domain containing 2)
- DDOST (dolichyl-diphosphooligosaccharide--protein glycosyltransferase non-catalytic subunit)
- COX4I1 (cytochrome c oxidase subunit 4I1)
- NDUFB6 (NADH:ubiquinone oxidoreductase subunit B6)
- VKORC1 (vitamin K epoxide reductase complex subunit 1)
- SGPL1 (sphingosine-1-phosphate lyase 1)
- ORMDL1 (ORMDL sphingolipid biosynthesis regulator 1)
- PPIB (peptidylprolyl isomerase B)
- SSR4 (signal sequence receptor subunit 4)
- SURF4 (surfeit 4)
- HNRNPL (heterogeneous nuclear ribonucleoprotein L)
- EIF3L (eukaryotic translation initiation factor 3 subunit L)
- MTX1 (metaxin 1)
